Gene set: KA1 domain/Ssp2 C-terminal domain
Species: Homo sapiens
Database: Harmonizome dataset InterPro Predicted Protein Domain Annotations
Link: https://www.ebi.ac.uk/interpro/entry/IPR028375
Set type: protein domain
Association: protein-protein domain associations by sequence similarity to domain signatures
Measurement: association by computational motif search

Genes (7):
MARK4, MARK2, MARK1, MELK, MARK3, PRKAA1, PRKAA2
